Phenotype: delayed onset of actomyosin contractile ring contraction
Species: Schizosaccharomyces pombe
Database: PomBase single-locus phenotype annotations
Description: A cellular process phenotype observed in the vegetative growth phase of the life cycle in which actomyosin contractile ring contraction begins later than normal.
Identifier: FYPO:0004653
Synonyms: delayed actomyosin contractile ring contraction; delayed onset of actomyosin contractile ring contraction during vegetative growth; delayed onset of mitotic actomyosin contractile ring contraction; delayed onset of mitotic contractile ring contraction; increased dwell time before actomyosin contractile ring contraction
Parent terms: is a abnormal actomyosin contractile ring contraction

Genes whose perturbation gives this phenotype (18):
- acp2 (F-actin-capping protein beta subunit acp2): acp2delta (deletion, microscopy) PMID:15743909
- arp3 (ARP2/3 actin-organizing complex actin-related protein subunit Arp3): arp3-c1 (amino_acid_mutation, Not assayed or wild type, microscopy) PMID:16864655
- art1 (arrestin-related substrate adaptor for RhoGEF, Art1): art1delta (deletion, microscopy) PMID:25473118
- blt1 (ubiquitin domain-like protein Blt1): blt1delta (deletion, microscopy) PMID:24790095; blt1delta (deletion, microscopy) PMID:31041892
- cdc12 (cytokinetic formin Cdc12): cdc12delta503 (partial_amino_acid_deletion, Not assayed or wild type, microscopy) PMID:30709916
- cyk3 (cytokinesis protein Cyk3): cyk3delta (deletion, microscopy) PMID:22573890
- gef1 (RhoGEF for Cdc42 (Gef1)): gef1delta (deletion, microscopy) PMID:26941334; gef1delta (deletion, microscopy) PMID:30709916
- gef2 (RhoGEF Gef2): gef2delta (deletion, microscopy) PMID:31041892
- mob1 (Sid2-Mob1 kinase complex regulatory subunit Mob1): mob1+ (wild_type, Knockdown, microscopy) PMID:24790095
- myo1 (myosin I myo1): myo1delta (deletion, microscopy) PMID:16864655
- myo2 (myosin II heavy chain myo2): myo2+ (wild_type, Overexpression, microscopy) PMID:20110347
- myp2 (Myo3-like myosin II heavy chain myp2): myp2delta (deletion, microscopy) PMID:30928696; myp2delta (deletion, cell growth assay) PMID:19570908; myp2-(1-1621) (partial_amino_acid_deletion, Not assayed or wild type, microscopy) PMID:30928696; 1 more
- rga7 (Rho-type GTPase-activating protein Rga7): rga7delta (deletion, microscopy) PMID:25977474
- rng2 (IQ motif containing GTPase activating protein): rng2-pdeltaIQ (partial_amino_acid_deletion, Not assayed or wild type, cell growth assay) PMID:23615450
- sbg1 (actinomyosin ring linker protein Sbg1): sbg1+ (wild_type, Knockdown, microscopy) PMID:27898700
- sds23 (protein sds23): sds23delta (deletion, microscopy) PMID:31553675
- sid2 (serine/threonine protein kinase (NDR family) Sid2): sid2+ (wild_type, Knockdown, microscopy) PMID:24790095
- wsp1 (actin assembly factor): wsp1delta (deletion, microscopy) PMID:16864655
